Organism: Mus musculus
Source: RegNetwork

Targets (14):
- Crebbp (CREB binding protein)
- Dll1 (delta like canonical Notch ligand 1)
- Fancd2 (Fanconi anemia, complementation group D2)
- Fanci (Fanconi anemia, complementation group I)
- Hes6 (hairy and enhancer of split 6)
- Maml1 (mastermind like transcriptional coactivator 1)
- Maml3 (mastermind like transcriptional coactivator 3)
- Neurog3 (neurogenin 3)
- Notch1 (notch 1)
- Sirt1 (sirtuin 1)
- Snw1 (SNW domain containing 1)
- Stat3 (signal transducer and activator of transcription 3)
- Tle3 (transducin-like enhancer of split 3)
- Tle4 (transducin-like enhancer of split 4)

Regulator: Hes1 (hes family bHLH transcription factor 1)
